ripoptosome
Homo sapiens, Gene Ontology annotations

A protein complex whose core components are the receptor-interacting serine/threonine-protein kinases RIPK1 and RIPK3 (also called RIP1 and RIP3). Formation of the ripoptosome can induce an extrinsic apoptotic signaling pathway or a necroptotic signaling pathway. The composition of this protein complex may depend on several factors including nature of the signal, cell type and more.

Identifier: GO:0097342
Parent terms: is a catalytic complex; part of cytosol
Aspect: cellular component
Evidence codes: EXP inferred from experiment; IDA direct assay

Genes annotated directly (6):
- CASP10 (caspase 10): part of, IDA PMID:21737330
- CASP8 (caspase 8): part of, IDA PMID:21737330
- CFLAR (CASP8 and FADD like apoptosis regulator): part of, IDA PMID:21737330
- FADD (Fas associated via death domain): part of, IDA PMID:21737330
- RIPK1 (receptor interacting serine/threonine kinase 1): part of, IDA PMID:21737330
- RIPK3 (receptor interacting serine/threonine kinase 3): is active in, EXP PMID:29681455
